Organism: Homo sapiens
Source: miEAA, miRWalk GO mature

microRNAs (12):
hsa-miR-130a-3p, hsa-miR-148b-3p, hsa-miR-15a-5p, hsa-miR-15b-5p, hsa-miR-16-5p, hsa-miR-206, hsa-miR-26b-5p, hsa-miR-29b-3p, hsa-miR-302a-3p, hsa-miR-320a-3p, hsa-miR-335-5p, hsa-miR-409-3p

microRNA set: GO0032224 positive regulation of synaptic transmission cholinergic
